HPO Gene-Disease Associations
Organism: Homo sapiens
Source: Harmonizome
Phenotype-causing gene mutations of human phenotypes from disease knowledgebases

## diffuse palmoplantar hyperkeratosis
Genes: RHBDF2

## metopic suture patent to nasal root
The frontal suture divides the two halves of the frontal bone in infants and usually fuses by the age of six years. The suture runs from the bregma (the point on the skull at which the coronal suture is intersected perpendicularly by the sagittal suture) to the nasion or nasal root. This term applies if the suture is widely patent from bregma to nasal root. (Human Phenotype Ontology, HP_0005495)
Genes: SETBP1

## elevated follicle stimulating hormone
An elevated concentration of follicle-stimulating hormone in the blood. (Human Phenotype Ontology, HP_0008232)
Genes: AR, CNBP

## decreased circulating aldosterone level
A decreased level of aldosterone in the blood. (Human Phenotype Ontology, HP_0002924)
Genes: CYP11B1, CYP11B2, HSD11B2, NR3C2

## age-related macular degeneration
A degeneration of macula and posterior pole that is characterized by a loss of vision in the center of the visual field (the macula) resulting from damage to the retina and resulting in blurring of the sharp central vision. (Human Disease Ontology, DOID_10871)
Genes: CST3

## decreased fumarate hydratase activity
An abnormality of Krebs cycle metabolism that is characterized by a decreased rate of fumarate hydratase activity. (Human Phenotype Ontology, HP_0003536)
Genes: FH

## calcification of the aorta
Calcification, that is, pathological deposition of calcium salts in the aorta. (Human Phenotype Ontology, HP_0004963)
Genes: GBA1, SMAD6

## dysgenesis of the cerebellar vermis
Defective development of the vermis of cerebellum. (Human Phenotype Ontology, HP_0002195)
Genes: INPP5E, TMEM216

## decreased t cell activation
Genes: CASP8, CD40LG, EPG5, MAGT1

## shortening of all phalanges of the toes
Developmental hypoplasia (shortening) of all phalanges of the foot. (Human Phenotype Ontology, HP_0005035)
Genes: SOX9, TRPV4

## mandibular condyle hypoplasia
Genes: GNAI3, PLCB4

## secondary growth hormone deficiency
Genes: CRH

## femoral hernia
A hernia which occurs just below the inguinal ligament, where abdominal contents pass through a naturally occurring weakness called the femoral canal. (Human Phenotype Ontology, HP_0100541)
Genes: TBX1

## ovarian gonadoblastoma
Genes: WT1

## posterior scalloping of vertebral bodies
An excessive concavity of the posterior surface of one or more vertebral bodies. (Human Phenotype Ontology, HP_0005121)
Genes: KIF22, ZBTB20

## hepatic vascular malformations
Genes: KRIT1

## abnormal platelet membrane protein expression
Presence of reduced amount of a membrane protein on the cell membrane of platelets. This feature is typically measured by flow cytometry. (Human Phenotype Ontology, HP_0011878)
Genes: ITGA2B, ITGB3

## coronary atherosclerosis
Coronary artery disease, also called atherosclerotic heart disease, is the result of atheromatous plaques within the coronary arteries leading to myocardial ischemia and infarction. (Human Phenotype Ontology, HP_0004929)
Genes: ABCG5, ABCG8, APOA1

## macrodactyly of finger
A type of Macrodactyly affecting one or several fingers. (Human Phenotype Ontology, HP_0100746)
Genes: AIP, AKT1, PTEN, TSC1, TSC2

## hoarse voice (caused by tumor impingement)
Genes: SDHAF2, SDHC, SDHD

## cone-shaped capital femoral epiphysis
A cone-shaped deformity of the proximal epiphysis of the femur. (Human Phenotype Ontology, HP_0008789)
Genes: IHH

## lethal skeletal dysplasia
Genes: COL2A1, LBR, NEK1

## pulmonary artery vasoconstriction
Genes: BMPR2

## short iliac bones
Genes: WDR19

## small proximal tibial epiphyses
Reduced size of the proximal epiphysis of the tibia. (Human Phenotype Ontology, HP_0012284)
Genes: COL11A1

## anterior tibial bowing
An abnormal anterior bending or curvature of the tibia. (Human Phenotype Ontology, HP_0006390)
Genes: SOX9

## persistent hyperplastic primary vitreous
NT MGI. (Human Disease Ontology, DOID_0060282)
Genes: BCOR, CRPPA

## duplication of phalanx of 2nd finger
This term applies if one or more of the phalanges of the 2nd finger are either partially duplicated, depending on severity leading to a broad or bifid appearance of the phalanges, or completely duplicated. (Human Phenotype Ontology, HP_0009945)
Genes: FGFR2, TWIST1

## hypersegmentation of neutrophil nuclei
An excessive division of the lobes of the nucleus of a neutrophil. (Human Phenotype Ontology, HP_0004821)
Genes: FTCD

## short proximal phalanx of finger
Congenital hypoplasia of one or more proximal phalanx of finger. (Human Phenotype Ontology, HP_0010241)
Genes: COL2A1, GDF5, IHH

